melioidosis
Homo sapiens, Alliance of Genome Resources disease annotations

A primary bacterial infectious disease that results in infection, has material basis in Burkholderia pseudomallei, which is transmitted by contact with the contaminated water or soil. The infection has symptom fever, has symptom respiratory distress, has symptom chest pain, and has symptom stomach pain.

Identifier: DOID:5052
Synonyms: acute and fulminating melioidosis; melioidoses; Nightcliff gardener's disease; pseudoglanders; subacute and chronic melioidosis; Whitmore's disease
Parent terms: is a primary bacterial infectious disease; is a Burkholderia Infections
Evidence codes: IAGP association of genotype and phenotype; IEP expression pattern

Associated genes (6):
- IFNA1 (interferon alpha 1): marker, IEP PMID:28435890
- IRAK3 (interleukin 1 receptor associated kinase 3): marker, IEP PMID:19114913
- PLAUR (plasminogen activator, urokinase receptor): marker, IEP PMID:20142364
- SERPINF1 (serpin family F member 1): marker, IEP PMID:23992406; IEP PMID:25370187
- TLR5 (toll like receptor 5): marker, IEP PMID:17676990 | implicated, IAGP
- TREM1 (triggering receptor expressed on myeloid cells 1): marker, IEP PMID:18008257
